Gene set: ligand-gated cation channel activity (GO:0099094)
Species: Drosophila melanogaster
Database: FlyEnrichr library GO Molecular Function 2018
Set type: genes annotated to a Gene Ontology molecular function

Genes (34):
CG11155, clumsy, Ekar, GluRIA, GluRIB, GluRIIA, GluRIIB, GluRIIC, GluRIID, Grik, Ir25a, Ir31a, Ir64a, Ir75a, Ir75c, Ir75d, Ir76b, Ir84a, Ir8a, Irk1, Irk2, Irk3, nAChRalpha1, nAChRalpha2, nAChRalpha3,
nAChRalpha4, nAChRalpha5, nAChRalpha6, nAChRalpha7, nAChRbeta1, nAChRbeta2, nAChRbeta3, Nmdar1, Nmdar2
